# XY body

Organism: Canis lupus familiaris
Source: Gene Ontology annotations
Aspect: cellular component
Evidence codes: IEA electronic annotation

A structure found in a male mammalian spermatocyte containing an unpaired X chromosome that has become densely heterochromatic, silenced and localized at the nuclear periphery.

Genes annotated directly: located in, IEA (12):
BRCA1, DMRTC2, DNMT3A, ESCO2, H2AX, HSF5, PLK4, SIN3B, SMARCB1, SMARCC1, UBE2B, ZCWPW1

Identifier: GO:0001741
Parent terms: is a sex chromosome
